# autosomal recessive nonsyndromic deafness 91

Organism: Drosophila melanogaster
Source: Alliance of Genome Resources disease annotations
Evidence codes: IEA electronic annotation

An autosomal recessive nonsyndromic deafness that has material basis in mutation in the SERPINB6 gene on chromosome 6p25.

Associated genes (2):
- Spn55B (Serpin 55B): implicated via orthology, IEA based on SERPINB6 (Hsa)
- Spn28Dc (Serpin 28Dc): implicated via orthology, IEA based on SERPINB6 (Hsa)

Identifier: DOID:0110536
Synonyms: autosomal recessive deafness 91; autosomal recessive nonsyndromic hearing loss 91; DFNB91; SERPINB6 autosomal recessive nonsyndromic deafness; SERPINB6-RELATED CONDITION
Parent terms: is a autosomal recessive nonsyndromic deafness
